Gene list: abcg4
Organism: Homo sapiens
Source: Harmonizome dataset GeneRIF Biological Term Annotations
Set type: biological term
Association: gene-biological term associations from literature-supported statements describing functions of genes
Measurement: association by literature curation
ATP-binding cassette, sub-family G (WHITE), member 4. The protein encoded by this gene is included in the superfamily of ATP-binding cassette (ABC) transporters. ABC proteins transport various molecules across extra- and intra-cellular membranes. ABC genes are divided into seven distinct subfamilies (ABC1, MDR/TAP, MRP, ALD, OABP, GCN20, White). This protein is a member of the White subfamily and is expressed predominantly in liver tissue. The function has not yet been determined but may involve cholesterol transport. Alternate splice variants have been described but their full length sequences have not been determined. [provided by RefSeq, Jul 2008] (NCBI Entrez Gene Database, 64137)

Genes (4):
ABCG1 ABCG4 ABCG2 ABCA1
